Phenotype: Respiratory failure requiring assisted ventilation
Species: Homo sapiens
Database: Human Phenotype Ontology gene annotations
Description: A state of respiratory distress that requires a life saving intervention in the form of gaining airway access and instituting positive pressure ventilation.
Identifier: HP:0004887
Synonyms: Respiratory distress necessitating mechanical ventilation; Respiratory distress requiring endotracheal intubation; Respiratory distress requiring mechanical ventilation
Parent terms: is a Respiratory insufficiency
Child terms with annotated genes: Ventilator dependence with inability to wean (7); Acute respiratory distress syndrome (4)

Genes with this phenotype in their diseases (34):
- SCO2 (synthesis of cytochrome C oxidase 2): cardioencephalomyopathy, fatal infantile, due to cytochrome c oxidase deficiency 1 (OMIM:604377, 16/17)
- FASTKD5 (FASTK mitochondrial RNA regulator 5): (OMIM:621431, 1/1)
- POLR1B (RNA polymerase I subunit B): Treacher Collins syndrome 4 (OMIM:618939, 3/6)
- SLC52A3 (solute carrier family 52 member 3): Brown-Vialetto-van Laere syndrome 1 (OMIM:211530, 1/9)
- SLC25A46 (solute carrier family 25 member 46): pontocerebellar hypoplasia, type 1E (OMIM:619303, 4/4)
- GCSH (glycine cleavage system protein H): multiple mitochondrial dysfunctions syndrome 7 (OMIM:620423, 2/2)
- MTM1 (myotubularin 1): X-linked centronuclear myopathy (ORPHA:596, frequent); X-linked myotubular myopathy (OMIM:310400, 28/35)
- GLI2 (GLI family zinc finger 2): postaxial polydactyly-anterior pituitary anomalies-facial dysmorphism syndrome (OMIM:615849, 1/1)
- TBK1 (TANK binding kinase 1): Herpes simplex virus encephalitis (ORPHA:1930, frequent)
- TFG (trafficking from ER to golgi regulator): Hereditary motor and sensory neuropathy, Okinawa type (ORPHA:90117, occasional)
- ARSL (arylsulfatase L): Brachytelephalangic chondrodysplasia punctata (ORPHA:79345, occasional)
- PRPS1 (phosphoribosyl pyrophosphate synthetase 1): Lethal ataxia with deafness and optic atrophy (ORPHA:1187, frequent)
- HPDL (4-hydroxyphenylpyruvate dioxygenase like): neurodevelopmental disorder with progressive spasticity and brain white matter abnormalities (OMIM:619026, 5/12)
- TEFM (transcription elongation factor, mitochondrial): combined oxidative phosphorylation deficiency 58 (OMIM:620451, 1/7)
- ACTA1 (actin alpha 1, skeletal muscle): congenital myopathy 2B (OMIM:620265, 1/1)
- NDUFAF8 (NADH:ubiquinone oxidoreductase complex assembly factor 8): mitochondrial complex I deficiency, nuclear type 34 (OMIM:618776)
- TBCD (tubulin folding cofactor D): Early-onset progressive diffuse brain atrophy-microcephaly-muscle weakness-optic atrophy syndrome (ORPHA:496641, occasional)
- MT-TE (mitochondrially encoded tRNA glutamic acid): Mitochondrial myopathy with reversible cytochrome C oxidase deficiency (ORPHA:254864, occasional)
- TICAM1 (TIR domain containing adaptor molecule 1): Herpes simplex virus encephalitis (ORPHA:1930, frequent)
- CSF2RA (colony stimulating factor 2 receptor subunit alpha): Hereditary pulmonary alveolar proteinosis (ORPHA:264675, frequent)
- TRMU (tRNA mitochondrial 2-thiouridylase): Mitochondrial myopathy with reversible cytochrome C oxidase deficiency (ORPHA:254864, occasional)
- AHDC1 (AT-hook DNA binding motif containing 1): AHDC1-related intellectual disability-obstructive sleep apnea-mild dysmorphism syndrome (ORPHA:412069, occasional); AHDC1-related intellectual disability - obstructive sleep apnea - mild dysmorphism syndrome (OMIM:615829, 1/1)
- GAA (alpha glucosidase): Glycogen storage disease due to acid maltase deficiency, infantile onset (ORPHA:308552, frequent)
- GNPTAB (N-acetylglucosamine-1-phosphate transferase subunits alpha and beta): Mucolipidosis type II (ORPHA:576, very rare)
- MYH11 (myosin heavy chain 11): megacystis-microcolon-intestinal hypoperistalsis syndrome 2 (OMIM:619351, 1/1)
- TRAF3 (TNF receptor associated factor 3): Herpes simplex virus encephalitis (ORPHA:1930, frequent)
- CSF2RB (colony stimulating factor 2 receptor subunit beta): Hereditary pulmonary alveolar proteinosis (ORPHA:264675, frequent)
- HMGCR (3-hydroxy-3-methylglutaryl-CoA reductase): muscular dystrophy, limb-girdle, autosomal recessive 28 (OMIM:620375, 1/1)
- DPYD (dihydropyrimidine dehydrogenase): Dihydropyrimidine dehydrogenase deficiency (ORPHA:1675, occasional)
- TLR3 (toll like receptor 3): Herpes simplex virus encephalitis (ORPHA:1930, frequent)
- SMPD1 (sphingomyelin phosphodiesterase 1): Chronic visceral acid sphingomyelinase deficiency (ORPHA:77293, occasional)
- TSEN54 (tRNA splicing endonuclease subunit 54): Pontocerebellar hypoplasia type 4 (ORPHA:166063, frequent)
- UNC93B1 (unc-93B1 regulator of TLR signaling): Herpes simplex virus encephalitis (ORPHA:1930, frequent)
- BCHE (butyrylcholinesterase): Hereditary butyrylcholinesterase deficiency (ORPHA:132, very rare)

Further genes annotated to more specific terms (9):
- ALAD (aminolevulinate dehydratase)
- DST (dystonin)
- IGHMBP2 (immunoglobulin mu DNA binding protein 2)
- DOCK11 (dedicator of cytokinesis 11)
- FDXR (ferredoxin reductase)
- AMOTL1 (angiomotin like 1)
- UNC13A (unc-13 homolog A)
- USP18 (ubiquitin specific peptidase 18)
- PRIM1 (DNA primase subunit 1)
